Transcription factor: ZBTB8B (zinc finger and BTB domain containing 8B)
Species: Homo sapiens
Database: ChEA3 tissue library, endocrine glands
Content: genes co-expressed with the factor in samples of this tissue

Co-expressed genes (300):
ZNF556, FAM221A, SHOX, CFAP74, ZC3H8, ZNF793, MTND6P3, SLC24A2, FFAR2, NEUROD1, NPM1P40, ZNF280B, C5orf63, RNF152, CTD-2521M24.4, RP11-24B13.2, AL354828.2, LRRC69, LRRC57, P2RX5-TAX1BP3, MRPS23, PAN3, ZNF3, PRRT2, PNLIPRP1,
PGBD4, METTL2A, RP11-154D6.2, SLC13A5, SLC36A3, PTGR3, INPP5F, MTND4LP30, SEZ6, IGHVII-30-43, SOX11, ZNF333, ZNF383, KLHL6, TCF23, IHO1, CRB1, CHST12, ZNF419, SHH, RP11-628J14.1, OR4Q2, RP11-33E15.1, RBM22P12, AC005178.1,
KRTAP19-4, OR4C50P, RP11-286H14.2, MARK2P10, SSU72L3, RP11-346K17.3, RP3-437C15.2, RP11-280K24.6, OR10AG1, RP5-1046G13.2, GU182343.1, ELK1P1, CTD-2011G17.1, FTLP18, H4C7, DRAXINP1, AC005609.2, DEFB108D, OR5AC2, PAXBP1P1, PGAM1P13, RCC2P2, RP1-300I2.3, RP11-167H9.1, RP11-350G8.4,
RP11-402G3.6, RP11-402P6.6, RP11-432M8.14, RP13-34L8.7, RP13-359K18.1, SLC2A13P1, AC073465.2, OR4X1, AGGF1P9, RP11-149P14.1, RP11-1277H1.3, AC004987.10, RP11-303G3.10, RP11-228O6.2, RP11-25P11.2, KRTAP15-1, NR1H5P, MTND1P26, AC092578.1, AZU1P1, OR10C1, PRAMEF32P, RP11-360K13.2, OR5BE1P, CLUHP11,
FAM90A6P, KRTAP9-8, MED28P5, MED6P1, OR8H1, RP11-291O7.1, SOCS2P1, DUXAP6, RP11-738O11.9, OR4S1, AC098817.5, RP11-598F17.2, UBE2V1P4, RP11-12P19.2, RP11-108M12.2, RP11-617O8.1, COX6B1P7, OR52E3P, RP11-24P24.1, KRT128P, RP11-630H24.4, MTND3P17, BTBD7P2, OR51P1P, RP11-472F19.1,
RP11-421N10.1, LCE3E, TRBV22OR9-2, AC083939.1, IGKV3-31, MTND6P14, RP1-281E18.1, RP1-91N13.1, RP11-932O9.3, OR4A15, RP3-491M17.1, RP11-138C24.2, RP1-21P18.1, RP11-557C9.3, OR2G2, RP11-341A22.1, AGGF1P7, C5AR1, RP11-56P9.8, AC008173.1, AC019185.3, RP11-460E7.9, OR4T1P, LRRC34P2, NDUFS5P6,
RP11-432M8.10, RP11-662I13.1, RP4-657M3.2, AP000350.7, KRTAP3-4P, PIGFP3, RP11-248B24.5, TXNP7, PRSS58, CFTRP3, CH507-236L23.4, RP11-488I4.2, AC008984.5, CTC-461H2.3, DEFA11P, FABP12P1, IGHVII-65-1, KRTAP9-3, PTP4A1P5, RBMY1A3P, RP11-499P1.1, RP11-587P21.1, RP11-5K16.3, RP11-670N15.2, RP11-672A2.7,
RP11-864G5.8, RP13-324D24.1, SEPTIN14P17, SLC2AXP1, TUBBP11, XXBAC-BPG13B8.11, AARS1P1, RP11-715F10.6, UBE2Q2P8, ARAFP2, AF003529.2, HNRNPH3P1, DEFB107A, RP4-753D5.3, RP11-11L12.2, TRIM60P9Y, RP11-140I16.2, EXOGP1, CYP2C58P, RP11-79J24.1, CRIPTOP1, RP11-161P17.2, CH17-232I21.1, APOOP3, RP11-893G17.4,
RP11-622A1.1, RP5-1004I9.2, PYY3, RP11-626I20.2, AC009237.6, PIGPP2, RP11-421B23.2, RP11-696N14.3, FTHL17, RP1-81D8.5, ARL2BPP7, CTD-2027G2.1, DYNLL1P5, MRPS36P3, PTMAP6, RP11-132E11.3, RP11-380I20.2, RP11-390F10.3, RP11-432L12.1, RPS26P24, RP11-341G2.3, RP11-174C7.1, RP11-131J4.12, RP4-562D20.2, UBQLN4P2,
RP11-657G5.2, EIF4A3P1, RP1-73A14.2, RP11-80N2.2, OR4A18P, RPS26P5, OR9R1P, YRDCP3, BNIP3P2, CTD-2345H1.1, OR4P4, AC027124.3, AC062016.1, AL591704.7, AP000351.1, RBMY2OP, RP11-265D19.8, RP11-321E2.12, RP11-450H5.4, WI2-88277B6.1, OR2AS2P, AC151960.1, RP11-810F22.1, RPL31P9, AP000358.5,
TXNL1P1, CT47A11, RP11-359P18.5, CTD-2206N4.1, CTD-2309H9.4, OFD1P18Y, RP11-593P24.4, RP11-5C23.4, HMGB3P16, AC018865.11, OR8U8, OR8J1, MTCO2P6, TUBB4BP1, TOMM22P1, MRPL57P7, KRTAP19-9P, RP11-370P15.1, RP11-432M8.7, RP5-945F2.1, OR7G2, AC006133.7, CTD-2017D15.1, MRPS5P4, RP11-12K11.1,
RP11-132E11.4, RP11-419L9.1, RP11-76E17.1, TRBV21OR9-2, XXYAC-YR12DB5.1, RPP40P2, CTD-2319I12.9, RP11-178C3.7, RP11-196I18.2, CDY11P, CTD-2535P7.2, RP11-521F1.1, RP11-524L6.3, RP11-651H2.1, OR51A2, RP11-292K15.1, MRPL32P1, RP1-90J20.14, RP11-369J21.11, CYP46A4P, TRAV15, AC053503.2, AC073143.1, OR4M2, RBMY2TP
